Organism: Macaca mulatta
Source: Gene Ontology annotations
Aspect: biological process
Evidence codes: IBA biological aspect of ancestor; IEA electronic annotation

Genes annotated directly (1):
- GRAMD4 (GRAM domain containing 4): involved in, IBA; IEA

Genes annotated directly: involved in, IEA (4):
- PTPRS (protein tyrosine phosphatase receptor type S)
- PLD3 (phospholipase D family member 3)
- RAB7B (RAB7B, member RAS oncogene family)
- PPT1 (palmitoyl-protein thioesterase 1)

GO term: negative regulation of toll-like receptor 9 signaling pathway
Any process that stops, prevents, or reduces the frequency, rate, or extent of toll-like receptor 9 signaling pathway.
Identifier: GO:0034164
Synonyms: negative regulation of TLR9 signaling pathway; negative regulation of toll-like receptor 9 signalling pathway
Parent terms: is a regulation of toll-like receptor 9 signaling pathway; is a negative regulation of cytoplasmic pattern recognition receptor signaling pathway
Regulates: negatively regulates toll-like receptor 9 signaling pathway
